Organism: Danio rerio
Source: Alliance of Genome Resources disease annotations
Evidence codes: IEA electronic annotation

Associated genes (1):
- sycp3 (synaptonemal complex protein 3): implicated via orthology, IEA based on SYCP3 (Hsa)

Disease: spermatogenic failure 4
A spermatogenic failure that is characterized by autosomal dominant inheritance of nonobstructive azoospermia caused by meiotic abnormalities that has material basis in mutation in the SYCP3 gene on chromosome 12q23.
Identifier: DOID:0070176
Synonyms: Arrest of Spermatogenesis; Azoospermia Due To Perturbations Of Meiosis; Azoospermia With Maturation Arrest; Spermatogenesis arrest; SPERMATOGENESIS MATURATION ARREST; SPGF4
Parent terms: is a autosomal dominant disease; is a spermatogenic failure; is a azoospermia
